borna disease
Rattus norvegicus, Rat Genome Database disease ontology annotations

A viral infectious disease that results in infection, which affects dopaminergic neurotransmission located in central nervous system, has material basis in Borna disease virus (Orthobornavirus bornaense), which is transmitted by contact with infected oronasal secretions. The infection has symptom mood disturbances, has symptom behaviour disturbances, has symptom cognitive disturbances, has symptom neurologic disturbances, and has symptom movement impairment.

Identifier: DOID:5154
Synonyms: enzootic encephalomyelitis
Parent terms: is a Central Nervous System Infections; is a Animal Diseases; is a Mononegavirales Infections
Evidence codes: IEP expression pattern

Genes annotated directly (24):
- Xbp1 (X-box binding protein 1): IEP PMID:16912310
- Gjb6 (gap junction protein, beta 6): IEP PMID:18538309
- Cx3cl1 (C-X3-C motif chemokine ligand 1): IEP PMID:12053272
- Parp1 (poly (ADP-ribose) polymerase 1): IEP PMID:18057239
- Ngf (nerve growth factor): IEP PMID:11175319
- Bdnf (brain-derived neurotrophic factor): IEP PMID:11175319
- Cd44 (CD44 molecule): IEP PMID:16612977
- Aldoc (aldolase, fructose-bisphosphate C): IEP PMID:17182680
- Mif (macrophage migration inhibitory factor): IEP PMID:11870869
- Eif2a (eukaryotic translation initiation factor 2A): IEP PMID:16912310
- Ddit3 (DNA-damage inducible transcript 3): IEP PMID:16912310
- Parg (poly (ADP-ribose) glycohydrolase): IEP PMID:18057239
- Ntf3 (neurotrophin 3): IEP PMID:11175319
- Gja1 (gap junction protein, alpha 1): IEP PMID:18538309
- Ntrk3 (neurotrophic receptor tyrosine kinase 3): IEP PMID:11175319
- Slc6a4 (solute carrier family 6 member 4): IEP PMID:12106671
- Atf6 (activating transcription factor 6): IEP PMID:16912310
- Ntrk2 (neurotrophic receptor tyrosine kinase 2): IEP PMID:11175319
- Igf1 (insulin-like growth factor 1): IEP PMID:11175319
- Atf4 (activating transcription factor 4): IEP PMID:16912310
- Mt3 (metallothionein 3): IEP PMID:16612977
- S100b (S100 calcium binding protein B): IEP PMID:17376896
- Cx3cr1 (C-X3-C motif chemokine receptor 1): IEP PMID:12053272
- Il16 (interleukin 16): IEP PMID:14698845
